Lolium arundinaceum: curated Gene Ontology annotations
Source: UniProt-GOA
Evidence codes: IDA direct assay

sucrose 1F-fructosyltransferase activity (molecular function, GO:0050306)
- 1-SST (Sucrose:sucrose 1-fructosyltransferase): enables, IDA PMID:11080298

carbohydrate metabolic process (biological process, GO:0005975)
- 1-SST: involved in, IDA PMID:11080298
